Organism: Rattus norvegicus
Source: Reactome, Enrichment Map gene sets
Note: members projected from human orthologs

Genes (10):
Crebbp Ep300 Kat2a Kat2b Maml1 Maml2 Maml3 Rbpj Runx3 Snw1

Pathway: RUNX3 regulates NOTCH signaling
Identifier: R-RNO-8941856.1
